# Irf4

Organism: Mus musculus
Source: miEAA, NPInter mature

microRNAs (15):
mmu-miR-30d-5p, mmu-miR-322-3p, mmu-miR-1192, mmu-miR-30e-3p, mmu-miR-742-3p, mmu-miR-30c-2-3p, mmu-miR-26a-5p, mmu-miR-30b-3p, mmu-miR-411-3p, mmu-miR-692, mmu-miR-495-3p, mmu-miR-384-3p, mmu-miR-338-3p, mmu-miR-30a-3p, mmu-miR-26b-3p
